Organism: Homo sapiens
Source: Gene Ontology annotations (part 2 of 3)
Aspect: cellular component
Evidence codes: IBA biological aspect of ancestor; IDA direct assay; IEA electronic annotation; NAS non-traceable author statement; TAS traceable author statement

Complexes and other annotated entities, continued:
- non-protein coding lnc-ANKRD36-3:1: part of, IEA
- HSALNT0138445: part of, IEA
- RNASEH2B antisense RNA 1: part of, IEA
- non-protein coding lnc-SLC7A9-2:1: part of, IEA
- non-protein coding lnc-ORC3-5:1: part of, IEA
- non-protein coding lnc-RETREG2-3:1: part of, IEA
- HSALNT0299253: part of, IEA
- HSALNT0260363: part of, IEA
- HSALNT0330376: part of, IEA
- HSALNT0233172: part of, IEA
- HSALNT0275840: part of, IEA
- HSALNT0376828: part of, IEA
- non-protein coding lnc-ZNF366-6:3: part of, IEA
- HSALNT0097754: part of, IEA
- non-protein coding lnc-AKR7A2-1:1: part of, IEA
- non-protein coding lnc-ACHE-3:1: part of, IEA
- non-protein coding lnc-TRPV2-7:1: part of, IEA
- non-protein coding lnc-BTD-2:1: part of, IEA
- HSALNT0014229: part of, IEA
- HSALNT0397905: part of, IEA
- non-protein coding lnc-ZC3H12B-10:1: part of, IEA
- HSALNT0138402: part of, IEA
- HSALNT0006848: part of, IEA
- non-protein coding lnc-FAM217A-1:7: part of, IEA
- HSALNT0017441: part of, IEA
- non-protein coding lnc-MRPS22-4:1: part of, IEA
- HSALNT0219168: part of, IEA
- non-protein coding lnc-MLXIP-12:6: part of, IEA
- HSALNT0256189: part of, IEA
- non-protein coding lnc-WNK1-2:1: part of, IEA
- HSALNT0310060: part of, IEA
- non-protein coding lnc-LMO4-2:19: part of, IEA
- HSALNT0398978: part of, IEA
- HSALNT0218404: part of, IEA
- non-protein coding lnc-ABTB1-4:1: part of, IEA
- HSALNT0031966: part of, IEA
- HSALNT0377774: part of, IEA
- HSALNT0280529: part of, IEA
- HSALNT0250796: part of, IEA
- long non-coding RNA NONHSAT067917.2: part of, IEA
- LHRI_LNC2063.10: part of, IEA
- non-protein coding lnc-TAMM41-3:1: part of, IEA
- non-protein coding lnc-CES1-5:1: part of, IEA
- non-protein coding lnc-EFCAB7-4:1: part of, IEA
- HSALNT0104061: part of, IEA
- non-protein coding lnc-WDR73-14:1: part of, IEA
- non-protein coding lnc-SFPQ-6:1: part of, IEA
- non-protein coding lnc-RAB3GAP2-7:1: part of, IEA
- non-protein coding lnc-ABLIM1-3:1: part of, IEA
- uncharacterized LOC101060445 (LOC101060445): part of, IEA
- HSALNT0243106: part of, IEA
- non-protein coding lnc-MISP3-6:1: part of, IEA
- Metazoan signal recognition particle RNA (ENSG00000278553.1): part of, IEA
- non-protein coding lnc-KMT2C-6:3: part of, IEA
- non-protein coding lnc-NF1-6:1: part of, IEA
- HSALNT0242869: part of, IEA
- HSALNT0008339: part of, IEA
- non-protein coding lnc-MXD4-2:1: part of, IEA
- HSALNT0254133: part of, IEA
- HSALNT0287710: part of, IEA
- non-protein coding lnc-SOCS3-1:1: part of, IEA
- HSALNT0253021: part of, IEA
- non-protein coding lnc-GJB5-2:1: part of, IEA
- HSALNT0036053: part of, IEA
- HSALNT0071765: part of, IEA
- non-protein coding lnc-PAPOLG-3:1: part of, IEA
- non-protein coding lnc-ZNF706-10:1: part of, IEA
- HSALNT0035054: part of, IEA
- non-protein coding lnc-LRR1-1:2: part of, IEA
- FCHO2 divergent transcript, transcript variant 2 (FCHO2-DT): part of, IEA
- non-protein coding lnc-ABHD11-1:1: part of, IEA
- HSALNT0050361: part of, IEA
- HSALNT0019529: part of, IEA
- non-protein coding lnc-ZBTB8B-1:1: part of, IEA
- non-protein coding lnc-HDDC3-5:1: part of, IEA
- non-protein coding lnc-TCF7L2-7:1: part of, IEA
- non-protein coding lnc-ADGRA2-2:1: part of, IEA
- long intergenic non-protein coding RNA 1189: part of, IEA
- non-protein coding lnc-ZSCAN10-3:47: part of, IEA
- non-protein coding lnc-LMTK2-3:1: part of, IEA
- non-protein coding lnc-SERPINE3-3:1: part of, IEA
- HSALNT0097747: part of, IEA
- HSALNT0318537: part of, IEA
- non-protein coding lnc-MAK16-9:1: part of, IEA
- non-protein coding lnc-GDPGP1-6:1: part of, IEA
- non-coding RNA: part of, IEA
- non-protein coding lnc-ANP32A-4:1: part of, IEA
- non-protein coding lnc-RIPOR3-3:1: part of, IEA
- Metazoan signal recognition particle RNA (ENSG00000275531.1, ENSG00000276295.1): part of, IEA
- non-protein coding lnc-ANKRD36C-3:1: part of, IEA
- HSALNT0097762: part of, IEA
- HSALNT0186295: part of, IEA
- HSALNT0089175: part of, IEA
- non-protein coding lnc-PPP4R3C-2:6: part of, IEA
- HSALNT0242868: part of, IEA
- non-protein coding lnc-PGD-4:1: part of, IEA
- non-protein coding lnc-TACSTD2-1:1: part of, IEA
- HSALNT0014431: part of, IEA
- non-protein coding lnc-JAK1-10:1: part of, IEA
- non-protein coding lnc-NGRN-1:2: part of, IEA
- non-protein coding lnc-RAD23B-10:5: part of, IEA
- HSALNT0217135: part of, IEA
- HSALNT0126187: part of, IEA
- non-protein coding lnc-TMEM184C-3:1: part of, IEA
- non-protein coding lnc-YWHAB-1:1: part of, IEA
- non-protein coding lnc-ITGB1-5:1: part of, IEA
- non-protein coding lnc-MAP1LC3B2-16:2: part of, IEA
- HSALNT0354357: part of, IEA
- HSALNT0138385: part of, IEA
- non-protein coding lnc-ZBTB18-3:1: part of, IEA
- non-protein coding lnc-GABRP-1:1: part of, IEA
- non-protein coding lnc-TMEM87B-1:1: part of, IEA
- non-protein coding lnc-GNAI1-3:1: part of, IEA
- non-protein coding lnc-SPINK4-4:10: part of, IEA
- non-protein coding lnc-HSP90AA1-11:1: part of, IEA
- HSALNT0249085: part of, IEA
- HSALNT0241453: part of, IEA
- HSALNT0226877: part of, IEA
- non-protein coding lnc-GFI1-1:1: part of, IEA
- non-protein coding lnc-DERL3-3:1: part of, IEA
- non-protein coding lnc-RAD23B-10:6: part of, IEA
- non-protein coding lnc-NHSL2-4:1: part of, IEA
- non-protein coding lnc-DUSP26-4:1: part of, IEA
- HSALNT0260364: part of, IEA
- HSALNT0006049: part of, IEA
- HSALNT0133130: part of, IEA
- non-protein coding lnc-MAP3K5-3:3: part of, IEA
- HSALNT0360881: part of, IEA
- non-protein coding lnc-STIM2-8:1: part of, IEA
- non-protein coding lnc-IL13RA2-7:1: part of, IEA
- HSALNT0281430: part of, IEA
- non-protein coding lnc-COPS2-4:1: part of, IEA
- non-protein coding lnc-SRD5A3-7:1: part of, IEA
- non-protein coding lnc-MEX3D-1:1: part of, IEA
- HSALNT0299232: part of, IEA
- HSALNT0408069: part of, IEA
- non-protein coding lnc-PPP1R1C-3:1: part of, IEA
- HSALNT0002133: part of, IEA
- non-protein coding lnc-GGCX-2:1: part of, IEA
- non-protein coding lnc-KDM4C-18:1: part of, IEA
- non-protein coding lnc-TYW5-4:1: part of, IEA
- non-protein coding lnc-UBE2K-2:15: part of, IEA
- HSALNT0264855: part of, IEA
- HSALNT0247609: part of, IEA
- 7S ribosomal RNA: part of, IEA
- non-protein coding lnc-MEF2A-4:3: part of, IEA
- non-protein coding lnc-KLLN-3:1: part of, IEA
- non-protein coding lnc-EMILIN3-1:1: part of, IEA
- non-protein coding lnc-KANSL1-2:1: part of, IEA
- non-protein coding lnc-ATP6V1B1-1:1: part of, IEA
- non-protein coding lnc-ANK2-3:1: part of, IEA
- HSALNT0329183: part of, IEA
- non-protein coding lnc-QKI-9:1: part of, IEA
- non-protein coding lnc-CEP350-2:1: part of, IEA
- HSALNT0145135: part of, IEA
- non-protein coding lnc-ZNF492-7:2: part of, IEA
- HSALNT0310073: part of, IEA
- HSALNT0147376: part of, IEA
- non-protein coding lnc-ANKRD9-4:1: part of, IEA
- non-protein coding lnc-RIPOR3-4:1: part of, IEA
- non-protein coding lnc-DALRD3-1:10: part of, IEA
- non-protein coding lnc-NUP210L-1:1: part of, IEA
- HSALNT0071479: part of, IEA
- HSALNT0110835: part of, IEA
- Metazoan signal recognition particle RNA (ENSG00000276377.1): part of, IEA
- non-protein coding lnc-ZDHHC18-2:1: part of, IEA
- HSALNT0137805: part of, IEA
- HSALNT0396259: part of, IEA
- non-protein coding lnc-GAP43-10:1: part of, IEA
- HSALNT0408026: part of, IEA
- HSALNT0331651: part of, IEA
- non-protein coding lnc-THRB-5:1: part of, IEA
- non-protein coding lnc-NOP58-3:1: part of, IEA
- HSALNT0258085: part of, IEA
- non-protein coding lnc-MED14-8:1: part of, IEA
- non-protein coding lnc-GIPR-2:1: part of, IEA
- HSALNT0264237: part of, IEA
- HSALNT0160969: part of, IEA
- non-protein coding lnc-RIF1-1:1: part of, IEA
- HSALNT0191980: part of, IEA
- non-protein coding lnc-SLCO5A1-7:1: part of, IEA
- non-protein coding lnc-NXPH2-3:10: part of, IEA
- HSALNT0149559: part of, IEA
- non-protein coding lnc-DYNLL2-6:1: part of, IEA
- non-protein coding lnc-MAP4-1:1: part of, IEA
- non-protein coding lnc-PUS10-3:1: part of, IEA
- non-protein coding lnc-DDX6-3:3: part of, IEA
- novel transcript, antisense to FAM172A: part of, IEA
- non-protein coding lnc-MED27-3:1: part of, IEA
- non-protein coding lnc-FAM153C-1:6: part of, IEA
- HSALNT0050359: part of, IEA
- HSALNT0149334: part of, IEA
- novel transcript, antisense to GRIN2A and RP11- 89D3.2: part of, IEA
- non-protein coding lnc-ZBTB10-6:1: part of, IEA
- non-protein coding lnc-TIMM21-7:1: part of, IEA
- non-protein coding lnc-TARSL2-5:1: part of, IEA
- HSALNT0399120: part of, IEA
- non-protein coding lnc-TIMM21-6:1: part of, IEA
- non-protein coding lnc-ZFP90-3:5: part of, IEA
- non-protein coding lnc-DHX36-8:1: part of, IEA
- non-protein coding lnc-TMEM17-11:1: part of, IEA
- HSALNT0267115: part of, IEA
- HSALNT0112267: part of, IEA
- HSALNT0114973: part of, IEA
- non-protein coding lnc-ATG2B-22:1: part of, IEA
- LHRI_LNC2063.11: part of, IEA
- HSALNT0154335: part of, IEA
- non-protein coding lnc-PTAFR-3:1: part of, IEA
- non-protein coding lnc-GNG12-2:1: part of, IEA
- non-protein coding lnc-LINC02203-18:1: part of, IEA
- non-protein coding lnc-SCYL3-1:1: part of, IEA
- non-protein coding lnc-GOSR2-1:1: part of, IEA
- HELLP associated long non-coding RNA (HELLPAR): part of, IEA
- non-protein coding lnc-TMEM167B-4:3: part of, IEA
- HSALNT0032504: part of, IEA
- HSALNT0264233: part of, IEA
- non-protein coding lnc-TNK2-4:1: part of, IEA
- non-protein coding lnc-OTX2-6:1: part of, IEA
- HSALNT0293649: part of, IEA
- HSALNT0096488: part of, IEA
- non-protein coding lnc-SHISAL2B-2:1: part of, IEA
- long non-coding RNA NONHSAT168797.1: part of, IEA
- non-protein coding lnc-TMED10-5:1: part of, IEA
- non-protein coding lnc-TSPAN3-3:1: part of, IEA
- non-protein coding lnc-PDYN-1:10: part of, IEA
- non-protein coding lnc-NXPH2-3:11: part of, IEA
- HSALNT0266416: part of, IEA
- non-protein coding lnc-MAFF-4:1: part of, IEA
- HSALNT0324030: part of, IEA
- HSALNT0155250: part of, IEA
- HSALNT0034762: part of, IEA
- HSALNT0289689: part of, IEA
- non-protein coding lnc-KDR-5:1: part of, IEA
- PREDICTED lncRNA (TCONS_00251177): part of, IEA
- non-protein coding lnc-SOX2-4:1: part of, IEA
- HSALNT0241237: part of, IEA
- HSALNT0291834: part of, IEA
- non-protein coding lnc-ZSCAN10-3:32: part of, IEA
- non-protein coding lnc-MPEG1-7:1: part of, IEA
- non-protein coding lnc-APOL1-1:3: part of, IEA
- non-protein coding lnc-MRPS30-10:1: part of, IEA
- non-protein coding lnc-ESM1-5:1: part of, IEA
- HSALNT0295901: part of, IEA
- HSALNT0354356: part of, IEA
- non-protein coding lnc-RAP2B-5:1: part of, IEA
- non-protein coding lnc-TM4SF19-1:1: part of, IEA
- HSALNT0103414: part of, IEA
- HSALNT0371028: part of, IEA
- non-protein coding lnc-KCNA4-6:1: part of, IEA
- non-protein coding lnc-MYOCOS-1:1: part of, IEA
- HSALNT0132283: part of, IEA
- non-protein coding lnc-UBALD1-2:1: part of, IEA
- HSALNT0028996: part of, IEA
- HSALNT0186289: part of, IEA
- non-protein coding lnc-SEC22A-14:1: part of, IEA
- non-protein coding lnc-PM20D2-2:1: part of, IEA
- non-protein coding lnc-ZSCAN10-3:22: part of, IEA
- HSALNT0245220: part of, IEA
- HSALNT0155555: part of, IEA
- HSALNT0238601: part of, IEA
- HSALNT0128960: part of, IEA
- HSALNT0279714: part of, IEA
- long non-coding RNA NONHSAT006039.2: part of, IEA
- non-protein coding lnc-ZSCAN10-3:30: part of, IEA
- HSALNT0233173: part of, IEA
- HSALNT0013335: part of, IEA
- non-protein coding lnc-IGSF1-3:1: part of, IEA
- novel transcript: part of, IEA
- HSALNT0050358: part of, IEA
- long non-coding RNA NONHSAT192236.1: part of, IEA
- HSALNT0251274: part of, IEA
- non-protein coding lnc-RAD23B-21:3: part of, IEA
- HSALNT0070603: part of, IEA
- non-protein coding lnc-ZSCAN10-3:29: part of, IEA
- HSALNT0284543: part of, IEA
- LHRI_LNC1479.1: part of, IEA
- non-protein coding lnc-DPRX-1:1: part of, IEA
- non-protein coding lnc-SPINK4-4:4: part of, IEA
- non-protein coding lnc-SETBP1-7:1: part of, IEA
- HSALNT0138384: part of, IEA
- non-protein coding lnc-FOXN4-2:1: part of, IEA
- non-protein coding lnc-SP140L-7:1: part of, IEA
- non-protein coding lnc-MKRN3-6:1: part of, IEA
- non-protein coding lnc-MAPK1-1:1: part of, IEA
- long intergenic non-protein coding RNA 2185: part of, IEA
- HSALNT0135189: part of, IEA
- HSALNT0405670: part of, IEA
- DCAF8 divergent transcript: part of, IEA
- HSALNT0003630: part of, IEA
- HSALNT0200438: part of, IEA
- non-protein coding lnc-DACT3-2:1: part of, IEA
- Metazoan signal recognition particle RNA (ENSG00000263419.2, ENSG00000263491.2, ENSG00000264866.2, ENSG00000265326.2): part of, IEA
- HSALNT0097755: part of, IEA
- non-protein coding lnc-PDK4-1:1: part of, IEA
- non-protein coding lnc-CCDC150-5:1: part of, IEA
- non-protein coding lnc-SIDT1-2:1: part of, IEA
- non-protein coding lnc-NEMF-1:6: part of, IEA
- HSALNT0126057: part of, IEA
- HSALNT0046444: part of, IEA
- HSALNT0040204: part of, IEA
- colorectal neoplasia differentially expressed: part of, IEA
- non-protein coding lnc-RLIM-6:1: part of, IEA
- PREDICTED lncRNA (TCONS_00271148): part of, IEA
- non-protein coding lnc-CELA3A-3:1: part of, IEA
- non-protein coding lnc-SUMO4-4:1: part of, IEA
- non-protein coding lnc-SPATA8-11:1: part of, IEA
- long non-coding RNA NONHSAT223522.1: part of, IEA
- HSALNT0232855: part of, IEA
- non-protein coding lnc-ADCK2-2:1: part of, IEA
- non-protein coding lnc-TTC3-3:1: part of, IEA
- non-protein coding lnc-NF1-2:1: part of, IEA
- non-protein coding lnc-IKZF1-14:1: part of, IEA
- HSALNT0287708: part of, IEA
- non-protein coding lnc-TMEM14A-7:2: part of, IEA
- ATOH7: part of, IEA
- non-protein coding lnc-RPS6KA2-2:1: part of, IEA
- HSALNT0075575: part of, IEA
- HSALNT0004453: part of, IEA
- non-protein coding lnc-GJA10-21:1: part of, IEA
- HSALNT0212450: part of, IEA
- HSALNT0014920: part of, IEA
- non-protein coding lnc-SMIM1-1:1: part of, IEA
- non-protein coding lnc-CCDC13-1:2: part of, IEA
- HSALNT0262158: part of, IEA
- non-protein coding lnc-TRMT2B-1:1: part of, IEA
- non-protein coding lnc-KBTBD8-2:1: part of, IEA
- non-protein coding lnc-SLC4A1-3:1: part of, IEA
- HSALNT0396527: part of, IEA
- non-protein coding lnc-GABPB1-2:1: part of, IEA
- non-protein coding lnc-MLXIP-12:12: part of, IEA
- HSALNT0379596: part of, IEA
- non-protein coding lnc-SUMO1-6:1: part of, IEA
- non-protein coding lnc-CFAP77-5:1: part of, IEA
- non-protein coding lnc-PPP4R1-14:1: part of, IEA
- non-protein coding lnc-SUMF1-15:1: part of, IEA
- non-protein coding lnc-CLDN16-6:1: part of, IEA
- non-protein coding lnc-GOLGA6L2-3:1: part of, IEA
- non-protein coding lnc-ANO6-5:1: part of, IEA
- HSALNT0236139: part of, IEA
- non-protein coding lnc-ZNF143-3:1: part of, IEA
- non-protein coding lnc-SUCLA2-11:1: part of, IEA
- HSALNT0267964: part of, IEA
- non-protein coding lnc-PAWR-8:1: part of, IEA
- non-protein coding lnc-SOCS2-7:1: part of, IEA
- non-protein coding lnc-NKX6-1-7:1: part of, IEA
- novel transcript, antisense to SYNE1: part of, IEA
- non-protein coding lnc-HSD17B2-7:1: part of, IEA
- non-protein coding lnc-INO80-3:1: part of, IEA
- non-protein coding lnc-SFI1-5:1: part of, IEA
- non-protein coding lnc-SCG2-2:1: part of, IEA
- HSALNT0072042: part of, IEA
- HSALNT0384211: part of, IEA
- non-protein coding lnc-CYTH1-3:2: part of, IEA
- non-protein coding lnc-BTF3L4-3:1: part of, IEA
- HSALNT0241160: part of, IEA
- non-protein coding lnc-SLC35E1-2:1: part of, IEA
- HSALNT0044291: part of, IEA
- HSALNT0168115: part of, IEA
- non-protein coding lnc-ELOVL1-1:5: part of, IEA
- non-protein coding lnc-PEA15-1:6: part of, IEA
- non-protein coding lnc-GOLGA8O-2:1: part of, IEA
- non-protein coding lnc-GTF2F2-10:1: part of, IEA
- non-protein coding lnc-GTF2B-8:1: part of, IEA
- Metazoan signal recognition particle RNA (ENSG00000274171.1, ENSG00000275574.1, ENSG00000278357.1): part of, IEA
- non-protein coding lnc-TRIM45-1:15: part of, IEA
- non-protein coding lnc-TBC1D28-3:1: part of, IEA
- HSALNT0376834: part of, IEA
- non-protein coding lnc-FAM45A-5:1: part of, IEA
- non-protein coding lnc-NBAS-12:1: part of, IEA
- non-protein coding lnc-SNX19-2:1: part of, IEA
- HSALNT0317193: part of, IEA
- HSALNT0004427: part of, IEA
- non-protein coding lnc-CD36-2:1: part of, IEA
- HSALNT0198312: part of, IEA
- Homo sapiens: part of, IEA
- HSALNT0126800: part of, IEA
- HSALNT0255207: part of, IEA
- non-protein coding lnc-MLXIP-12:7: part of, IEA
- non-protein coding lnc-CUL1-1:4: part of, IEA
- non-protein coding lnc-RPS25-1:23: part of, IEA
- non-protein coding lnc-PLA2G5-2:1: part of, IEA
- HSALNT0126189: part of, IEA
- HSALNT0406103: part of, IEA
- HSALNT0145980: part of, IEA
- HSALNT0279603: part of, IEA
- non-protein coding lnc-MYCBP2-3:1: part of, IEA
- non-protein coding lnc-MPEG1-3:1: part of, IEA
- non-protein coding lnc-ZFYVE1-4:1: part of, IEA
- non-protein coding lnc-TECR-3:1: part of, IEA
- non-protein coding lnc-GSN-3:2: part of, IEA
- HSALNT0376831: part of, IEA
- non-protein coding lnc-RNF44-1:1: part of, IEA
- HSALNT0264687: part of, IEA
- non-protein coding lnc-UQCRFS1-11:1: part of, IEA
- non-protein coding lnc-PIGL-2:1: part of, IEA
- HSALNT0275648: part of, IEA
- non-protein coding lnc-TUBA1C-1:15: part of, IEA
- HSALNT0114977: part of, IEA
- HSALNT0229539: part of, IEA
- HSALNT0056425: part of, IEA
- HSALNT0408072: part of, IEA
- HSALNT0252758: part of, IEA
- HSALNT0275139: part of, IEA
- HSALNT0264238: part of, IEA
- HSALNT0403904: part of, IEA
- non-protein coding lnc-TRPV4-3:1: part of, IEA
- HSALNT0066507: part of, IEA
- long intergenic non-protein coding RNA 1505: part of, IEA
- non-protein coding lnc-DZANK1-6:1: part of, IEA
- HSALNT0187941: part of, IEA
- HSALNT0229419: part of, IEA
- non-protein coding lnc-PMCH-1:1: part of, IEA
- non-protein coding lnc-CBFB-3:1: part of, IEA
- SRP RNA 7SL from Homo sapiens (PDB 7QWQ, chain 1): part of, IEA
- non-protein coding lnc-SIGIRR-4:1: part of, IEA
- non-protein coding lnc-COL25A1-5:1: part of, IEA
- non-protein coding lnc-COL4A1-4:1: part of, IEA
- HSALNT0384219: part of, IEA
- non-protein coding lnc-DGKH-4:1: part of, IEA
- HSALNT0216143: part of, IEA
- non-protein coding lnc-NDUFB11-4:1: part of, IEA
- non-protein coding lnc-CADM4-1:1: part of, IEA
- non-protein coding lnc-FCRLB-1:1: part of, IEA
- non-protein coding lnc-FUNDC1-1:1: part of, IEA
- misc_RNA-SRP_RNA-related: part of, IEA
- HSALNT0161095: part of, IEA
- non-protein coding lnc-FAM217A-1:2: part of, IEA
- non-protein coding lnc-ADGRD2-6:1: part of, IEA
- non-protein coding lnc-AK6-5:1: part of, IEA
- HSALNT0126184: part of, IEA
- HSALNT0194573: part of, IEA
- non-protein coding lnc-EFNA5-4:1: part of, IEA
- HSALNT0017440: part of, IEA
- HSALNT0392123: part of, IEA
- non-protein coding lnc-ANO2-6:1: part of, IEA
- non-protein coding lnc-ARX-1:1: part of, IEA
- non-protein coding lnc-DHX35-5:1: part of, IEA
- non-protein coding lnc-SNRNP70-1:1: part of, IEA
- non-protein coding lnc-FGF9-6:1: part of, IEA
- non-protein coding lnc-SP8-4:1: part of, IEA
- HSALNT0051516: part of, IEA
- non-protein coding lnc-NEMF-2:2: part of, IEA
- HSALNT0279328: part of, IEA
- HSALNT0156736: part of, IEA
- HSALNT0238851: part of, IEA
- non-protein coding lnc-AKIRIN1-12:1: part of, IEA
- non-protein coding lnc-GALNT7-3:1: part of, IEA
- B4GALT1 antisense RNA 1: part of, IEA
- non-protein coding lnc-SLC29A4-5:5: part of, IEA
- non-protein coding lnc-HBEGF-2:8: part of, IEA
- non-protein coding lnc-FEZF2-5:1: part of, IEA
- HSALNT0267117: part of, IEA
- HSALNT0125622: part of, IEA
- non-protein coding lnc-CEP295-3:1: part of, IEA
- novel transcript, antisense to COL8A1: part of, IEA
- HSALNT0080844: part of, IEA
- non-protein coding lnc-USP9Y-9:1: part of, IEA
- HSALNT0284782: part of, IEA
- non-protein coding lnc-CSNK2A2-1:1: part of, IEA
- non-protein coding lnc-PTBP2-3:1: part of, IEA
- HSALNT0036055: part of, IEA
- non-protein coding lnc-KCTD8-3:1: part of, IEA
- non-protein coding lnc-SPATA31A6-2:1: part of, IEA
- HSALNT0246529: part of, IEA
- non-protein coding lnc-COPS2-5:1: part of, IEA
- non-protein coding lnc-SLC25A5-2:1: part of, IEA
- HSALNT0301175: part of, IEA
- HSALNT0280568: part of, IEA
- non-protein coding lnc-GLP1R-4:1: part of, IEA
- HSALNT0156737: part of, IEA
- HSALNT0347661: part of, IEA
- non-protein coding lnc-PMAIP1-6:1: part of, IEA
- non-protein coding lnc-PLIN2-2:1: part of, IEA
- non-protein coding lnc-ETV3L-1:1: part of, IEA
- non-protein coding lnc-P2RY4-2:1: part of, IEA
- HSALNT0258613: part of, IEA
- non-protein coding lnc-INTS2-2:1: part of, IEA
- non-protein coding lnc-RALGAPA2-3:1: part of, IEA
- non-protein coding lnc-MTAP-5:1: part of, IEA
- non-protein coding lnc-RTL4-1:1: part of, IEA
- non-protein coding lnc-OLFM4-7:1: part of, IEA
- non-protein coding lnc-PPM1D-3:1: part of, IEA
- non-protein coding lnc-TMEM167B-4:2: part of, IEA
- GJD2 divergent transcript: part of, IEA
- HSALNT0154956: part of, IEA
- non-protein coding lnc-MCL1-2:1: part of, IEA
- HSALNT0384221: part of, IEA
- non-protein coding lnc-RFX5-2:1: part of, IEA
- non-protein coding lnc-LYZL2-4:1: part of, IEA
- non-protein coding lnc-SPECC1-3:1: part of, IEA
- non-protein coding lnc-BICRA-3:2: part of, IEA
- HSALNT0261256: part of, IEA
- non-protein coding lnc-CYFIP1-6:1: part of, IEA
- non-protein coding lnc-ARL6IP4-2:1: part of, IEA
- non-protein coding lnc-MYO5B-1:1: part of, IEA
- non-protein coding lnc-GPR151-3:1: part of, IEA
- HSALNT0376833: part of, IEA
- non-protein coding lnc-DUSP9-2:1: part of, IEA
- HSALNT0254134: part of, IEA
- LHRI_LNC2063.7: part of, IEA
- HSALNT0114972: part of, IEA
- non-protein coding lnc-SLC2A7-1:1: part of, IEA
- non-protein coding lnc-CDR2-6:1: part of, IEA
- non-protein coding lnc-CT83-7:1: part of, IEA
- LHRI_LNC2063.4: part of, IEA
- non-protein coding lnc-LIF-4:1: part of, IEA
- non-protein coding lnc-SLC9A3R2-2:1: part of, IEA
- non-protein coding lnc-MANBA-3:1: part of, IEA
- non-protein coding lnc-GIGYF2-3:1: part of, IEA
- HSALNT0185786: part of, IEA
- HSALNT0096543: part of, IEA
- non-protein coding lnc-GRHL2-17:1: part of, IEA
- HSALNT0347627: part of, IEA
- HSALNT0302356: part of, IEA
- BHLHE40 antisense RNA 1: part of, IEA
- HSALNT0226868: part of, IEA
- non-protein coding lnc-DDO-1:1: part of, IEA
- HSALNT0114978: part of, IEA
- HSALNT0050362: part of, IEA
- non-protein coding lnc-CNTNAP2-2:1: part of, IEA
- HSALNT0218402: part of, IEA
- HSALNT0162869: part of, IEA
- non-protein coding lnc-CA9-2:1: part of, IEA
- HSALNT0005336: part of, IEA
- non-protein coding lnc-SETSIP-5:1: part of, IEA
- non-protein coding lnc-ZSCAN10-3:34: part of, IEA
- HSALNT0184549: part of, IEA
- non-protein coding lnc-FBXO22-2:1: part of, IEA
- non-protein coding lnc-ARG2-7:1: part of, IEA
- HSALNT0060461: part of, IEA
- non-protein coding lnc-UBE2K-2:16: part of, IEA
- non-protein coding lnc-TGFB3-9:1: part of, IEA
- non-protein coding lnc-GRIN2A-3:1: part of, IEA
- Metazoan signal recognition particle RNA (ENSG00000266381.2): part of, IEA
- HSALNT0404816: part of, IEA
- non-protein coding lnc-SLC11A2-4:1: part of, IEA
- non-protein coding lnc-TRIB1-11:1: part of, IEA
- non-protein coding lnc-RALGDS-2:4: part of, IEA
- non-protein coding lnc-MTHFD2L-2:1: part of, IEA
- non-protein coding lnc-SAP25-4:1: part of, IEA
- non-protein coding lnc-ATP6V1C2-5:4: part of, IEA
- non-protein coding lnc-ZFYVE26-4:1: part of, IEA
- non-protein coding lnc-TET2-6:1: part of, IEA

GO term: signal recognition particle, endoplasmic reticulum targeting
A ribonucleoprotein particle of 325 kDa composed of a 7S (300 nucleotide) RNA molecule and a complex of six different polypeptides. This binds both to the N-terminal signal peptide for proteins destined for the endoplasmic reticulum as they emerge from the large ribosomal subunit and also to the ribosome. This binding arrests further translation thereby preventing the proteins from being released into the cytosol. The SRP-ribosome complex then diffuses to the endoplasmic reticulum where it is bound to the signal recognition particle receptor, which allows resumption of protein synthesis and facilitates the passage of the growing polypeptide chain through the translocon. Through a process involving GTP hydrolysis, the SRP-SRP receptor complex dissociates and SRP returns to the cytosol. Of the six polypeptides of SRP the 54 kDa subunit (SRP54) is the central player. It contains an N-terminal GTPase domain and a C-terminal domain that binds directly to the signal peptide and the SRP RNA. Examples of this component are found in Mus musculus, Saccharomyces cerevisiae and Arabidopsis thaliana.
Identifier: GO:0005786
Synonyms: signal sequence receptor complex; SRP
Parent terms: is a signal recognition particle
